Cell type: Radial glial cell, Embryo
Species: Mus musculus
Database: CellMarker 2.0
Cell Ontology: CL:0000681
Papers: The single-cell transcriptional landscape of mammalian organogenesis. Nature 2019 (PMID 30787437) | Transcriptional profiling of sequentially generated septal neuron fates. eLife 2021 (PMID 34851821)
Tissue: Embryo
Condition: normal

Marker genes (6):
- Fabp7 (fatty acid binding protein 7, brain): experiment (PMID 30787437)
- Fzd10 (frizzled class receptor 10): experiment (PMID 30787437)
- Hes5 (hes family bHLH transcription factor 5): experiment (PMID 30787437)
- Nes (nestin): experiment (PMID 34851821)
- Pax3 (paired box 3): experiment (PMID 30787437)
- Pth2r (parathyroid hormone 2 receptor): experiment (PMID 30787437)
